Organism: Escherichia coli K-12 MG1655
Source: iModulonDB, dataset precise815
Method: independent component analysis of an RNA expression compendium
Expression variance explained: 0.25%

Member genes:
- thrB (b0003): homoserine kinase [Nucleotide transport and metabolism]
- thrC (b0004): threonine synthase [Amino acid transport and metabolism]
- ilvG (b4488): acetolactate synthase II subunit IlvG, N-terminal fragment (pseudogene) [Coenzyme transport and metabolism]
- ilvM (b3769): acetolactate synthase II subunit IlvM [Amino acid transport and metabolism]
- ilvE (b3770): branched-chain-amino-acid aminotransferase [Amino acid transport and metabolism]
- ilvD (b3771): dihydroxy-acid dehydratase [Amino acid transport and metabolism]
- ilvA (b3772): threonine deaminase [Amino acid transport and metabolism]

iModulon: Isoleucine iModulon
Regulator: Ile-tRNA and ppGpp
Category: Amino Acid Metabolism
Overlap with the known regulon: precision 100%, recall 88%
